Organism: Caenorhabditis elegans
Source: Alliance of Genome Resources disease annotations
Evidence codes: IEA electronic annotation; IMP mutant phenotype

Associated genes (12):
- anc-1 (Calponin-homology (CH) domain-containing protein;KASH domain-containing protein;Nuclear anchorage protein 1): implicated via orthology, IEA based on Msp300 (Dme) | implicated, IMP PMID:21970988
- emr-1 (Emerin homolog 1): implicated, IMP (gk119) PMID:24490688
- fce-1 (CAAX prenyl protease 1 homolog): implicated via orthology, IEA based on Zmpste24 (Mmu)
- ifa-1 (Intermediate filament protein A;Intermediate filament protein ifa-1): implicated via orthology, IEA based on LMNA (Hsa)
- ifa-3 (Intermediate filament protein ifa-3): implicated via orthology, IEA based on LMNA (Hsa)
- ifb-2 (Intermediate filament protein ifb-2): implicated via orthology, IEA based on LMNA (Hsa)
- ifc-1 (Intermediate filament protein ifc-1): implicated via orthology, IEA based on LMNA (Hsa), Lmna (Mmu)
- lem-2 (LEM protein 2): implicated, IMP (tm1582) PMID:25653391
- lmn-1 (Lamin-1): implicated, IMP (tm1502) PMID:21962710; IMP PMID:21653823 | implicated via orthology, IEA based on LMNA (Hsa), Lmna (Mmu)
- mua-6 (Intermediate filament protein ifa-2): implicated via orthology, IEA based on LMNA (Hsa)
- unc-83 (KASH domain-containing protein;Nuclear migration protein unc-83): implicated, IMP PMID:21970988
- zyg-12 (Zygote defective protein 12): implicated, IMP PMID:21970988

Further genes annotated to more specific terms (5):
- myo-1 (Myosin-1)
- myo-2 (Myosin-2)
- myo-3 (Myosin-3)
- myo-5 (MYOsin heavy chain structural genes)
- unc-54 (Myosin-4)

Disease: Emery-Dreifuss muscular dystrophy
A muscular dystrophy that chiefly affects muscles used for movement (skeletal) and heart (cardiac) muscle.
Identifier: DOID:11726
Synonyms: benign scapuloperoneal muscular dystrophy with cardiomyopathy; benign scapuloperoneal muscular dystrophy with early contractures; EDMD; Emery Dreifuss syndrome; Emery-Dreifuss type muscular dystrophy; humeroperoneal neuromuscular disease
Parent terms: is a muscular dystrophy
Child terms with annotated genes: scapuloperoneal myopathy (5); autosomal dominant Emery-Dreifuss muscular dystrophy 4 (1); autosomal dominant Emery-Dreifuss muscular dystrophy 5 (1); Autosomal Emery-Dreifuss Muscular Dystrophy (6)
